Organism: Homo sapiens
Source: GTRD 20.06 (part 4 of 7)
Method: at least one ChIP-seq meta-cluster of the factor in the promoter, -1000 to +100 bp from the transcription start site

Bound genes, continued:
PDE2A-AS1, FDPS, PBK, UBN1, MIR4526, ENSG00000258623, ENSG00000269737, ENSG00000260475, PRPSAP1, MAP7-AS1, PLXNA4, MRPS7, ENSG00000215905, AL354892.1, CTNNA1, NAA80, PHF20L1, COMMD4, ENSG00000273796, BTC, GCNT2, PPIAP68, AC015726.1, ZNF81, THAP6,
WDR93, THEMIS, ARSB, AC068205.2, MACO1, ENSG00000231113, AC073957.1, UBE2E2-DT, RINL, ENSG00000235988, ARHGAP6, RNU7-174P, CALCOCO1, TARM1, SLC4A5, SLC16A10, ENSG00000237200, HSPB6, ENSG00000258285, DCLK2, OARD1, NFAT5, CXADR, AC025437.4, USP39,
TPD52L1, ENSG00000256164, ENSG00000237784, PRPF31, TTF1, PUSL1, ENSG00000224963, MAU2, ATP5MC3, ENSG00000278862, PFDN6, ENSG00000279114, FAM13A, DENND2D, ZFAND5, PHF5A, VIRMA, CAND1, MARK1, FEZF2, PLA2G4E-AS1, HAGLR, DGCR6L, SGK2, FOXO3,
DDX11L10, ENSG00000226942, EXOSC3, PLPP1, PPRC1, COG3, ENSG00000226233, RNA5SP324, LY6E, LOC107985688, WDFY3-AS2, EEF1E1, TXNDC12, CITED4, ENSG00000271598, HACD3, AP006621.1, SLC2A11, PPP6C, MST1, TARS1, TBC1D1, ARRDC3-AS1, TMEM154, DBT,
ALS2, ELMOD2, GLI4, MREG, MISP3, BBC3, LZTFL1, ZNF773, PLK2, PODNL1, TRERF1, NCOA5, NSMCE1-DT, ZFP64, SCAF8, SCLY, ENSG00000272346, EPHX3, EPS8L3, ZNF677, DELE1, IRGM, TMEM11-DT, CNTN1, SPHKAP,
RPL35AP17, PAPLN, ENSG00000224334, ANAPC16, XAB2, FRS2, GLOD5, ALG10B, KRT17, GPR18, PAN2, PCDHGB1, PIP5K1C, AC126763.1, RASGEF1B, NISCH, ABCD3, GLS2, JCHAIN, TNNT3, IER2, LINC00664, ZFAND4, MS4A7, ANGPTL8,
ABRAXAS2, ENSG00000280132, FZD7, TNFSF9, RNF166, AL022315.1, FUT3, TICRR, DNAJB6, AC126407.1, NKX3-1, ENSG00000230415, RSPH9, HIGD2B, TMEM82, TRAF1, MRO, CELF2, PDIA5, OXA1L-DT, NME7, ANKRD17-DT, MGLL, AC007663.3, NLGN1,
ENOSF1, LOC124904553, H3C10, B3GNT4, EEF1DP4, LRRC28, JAK2, PUDPP3, GSTK1, KCTD20, P4HA2, INVS, CMTM3, VAMP2, STKLD1, AC233728.1, STAU2, TRAM2-AS1, CDH23, SAXO4, UBAC1, ACOX1, ENSG00000164053, HSPB2-C11orf52, MRGPRF-AS1,
RPL22L1, RAB5A, ZNF630, COA3, ENSG00000242136, PRORP, IL1R2, MIR6870, CADPS2, TTC7A, BACH2, ZNF384, CRIM1-DT, NR1H3, DDI2, CDK14, FZD10-AS1, POLN, AC010266.1, ENSG00000260519, MYO1B-AS1, ACTR3, RAB43, RPL18, VAV1,
NAA40, ENSG00000251535, AC025465.1, RN7SL863P, AC108025.1, ENSG00000246898, CCDC97, TRIM71, ENSG00000227203, ENSG00000218902, EPS8, ATG3, CYP4F11, MKRN3, LOC124905349, AL392046.1, PHKA2, KCNA2, CREB3L2, AIRIM, FAM30A, MAGEE1, KLHDC8A, ANKRD6, SOX9,
ENSG00000251187, ENSG00000245059, ENSG00000248578, BMP6, NTRK2, B4GAT1-DT, ZNF90, ENSG00000276538, TRIP10, H4C8, MRPS17, ALDH4A1, ARRB1, AC138057.1, MTHFD1L, GNA14, IFI30, TMEM248, PLEKHA3, AC011374.1, COX4I2, TRAFD1, YTHDC1, ENSG00000249333, IQCE,
KCNC4-DT, PPFIBP2, ZNF292, SPTAN1, CD58, THAP3P1, REEP1, VPS13B-DT, MUC1, TUBB3, COPG2, LOC105372710, NBEAL2, SRSF5, AP005262.2, CYFIP2, PCNA, CYP26A1, AL512288.1, APIP, RBM12B, MEIG1, ZNF547, ZBED5-AS1, ENSG00000227671,
VPREB3, EIF3J-DT, ENSG00000267325, SPPL2B, MASTL, AC242426.2, PELO, ZNF20, STK38, TLE1, PIAS2, ENSG00000242588, SEPTIN7P9, SLC25A10, ENSG00000267799, ZNF256, LGR5, FBXL6, SLC10A3, NUGGC, RABL3, PCCA, CHMP4B, AL138899.1, ERLIN1,
NUP62, FGD2, GALK1, IL6ST-DT, LOC105372165, RHOA, GLE1, TPD52L3, AC244517.7, APTX, ZC3H15, HISLA, HYCC1, DDAH1, SLC12A2-DT, ENSG00000283251, SEPTIN4-AS1, FBXO4, SNW1, TTC39B, PCK2, ENSG00000279075, MTCL3, H2AC15, LINC02693,
DHTKD1, NDUFAF1, SOCS2, AKR1D1, AC007686.3, FAM43A, SP140, SUN1, TRAPPC8, DCLK3, AIG1, RPP40, PTRH1, ERC1, PLAC1, RAB35, ENSG00000253919, HAT1, AP000769.2, TRAJ47, PABIR2, MIR4435-2HG, CDK16, SELENOP, TPRKB,
ARF3, MYADM, TBC1D32, COMMD8, GEMIN8, ENSG00000260992, AC026458.2, REPIN1, DUSP12, PSMD9, APRT, TCEANC2, ENSG00000266575, ITFG2-AS1, STEAP1, EPM2A-DT, SH3GLB2, AL138995.1, ENSG00000248795, LMNTD2, TEAD2, CYRIA, PURB, TENT4B, TRAF4,
NKRF, FTSJ1, RFX1, ERCC6, SDE2, SYNCRIPP1, ENSG00000262304, ENSG00000254279, GCH1, LOC101927572, PON3, CARS2, C10orf53, NXF1, ENSG00000269037, Z93241.1, SGTB, AC020928.2, CRLS1, ENSG00000236770, ENSG00000255563, ENSG00000277108, CCDC85C, ENSG00000264845, ENSG00000180385,
PDZK1IP1, KCNK1, CSHL1, AMDHD2, TIGD2, LNP1, ENSG00000254979, EIF2B1, RNA5SP429, ENSG00000225719, AC024267.6, LINC02613, SYNJ2BP, PCDH10-DT, LAS1L, CCNA1, H3C11, ENSG00000206828, LINC00910, SUCLA2, ENSG00000270896, LCMT1-AS1, NFE2L1-DT, SGK3, TTLL12,
CFAP126, HYDIN, OTUD6B-AS1, KAZN, OBP2B, ENSG00000232354, LINC01108, MATN1, AC023669.1, POM121L2, ENSG00000257921, ETV4, ENSG00000280365, LNPK, MYO15A, SNORD26, PUS7L, ENSG00000253553, MYEOV, TXNL4B, SWI5, VAC14, PRDX6, ATP13A5, LUZP2,
FBXW2, ENSG00000239911, MIR34AHG, NPNT, IRF9, SVIL, KIR3DP1, NTNG2, RN7SL178P, MIB2, ZDHHC13, ENSG00000230952, S100PBP, ENSG00000232725, H2BC26, ADPRH, GAB2, NAF1, SAMD9, AL353052.2, RBM14, QARS1, STAG1, ENSG00000279250, MRGBP,
ENSG00000271784, KMT5B, PCNX4-DT, GLI1, PCED1B, CCDC71, CYB5B, ARHGEF40, DDIT4, HES1, CLDN11, ID1, RN7SL211P, ENSG00000227110, PPP6R2, ENSG00000265008, DTNB, ADAMTS6, ING1, LINC02022, S100A4, AL139412.1, EZH2, AC013394.1, ENSG00000267598,
GAD1, LOC124900473, LIN7B, ANKRD20A11P, ELN, ENSG00000224505, LINC03011, FADS3, AL365295.1, OFD1, BLOC1S4, UBE2F, ENSG00000257818, PLA2G4B, MTCO2P12, RPE, LIN52, ENSG00000231196, GPR85, KLHL7, PRKD2, IGHV1-68, RNU7-195P, SUPT7L, AC005736.2,
SH3RF2, TBX20, LINC02068, ABT1, BBS10, CIBAR1, RNU6-880P, CXXC1, PIGX, KIF26B-AS1, BRD9, HINFP, SCAF4, ZNF783, TNFRSF10B, AC104472.1, WDR97, FAM110A, ERCC5, PPP1R3F, DCP2, LOC100421465, COQ10A, ZNF385B, UBE2T,
ENSG00000228007, SLC34A1, EEFSEC, OLMALINC, AC092634.4, MIR191, AC245052.1, ENSG00000244153, ACER2, CHURC1, PIDD1, VWA8-AS1, CLEC7A, ENSG00000203395, NHERF2, PKMYT1, GOT1-DT, ZNF891, AC021678.2, COL18A1, TMEM51-AS1, RPLP2P4, FABP5, SLMAP, LCE1C,
TMC7, CEBPA-DT, ZNF558, MRPS18A, FBXO34-AS1, BTN3A2, MDN1, GMIP, C11orf71, HAUS5, HELLS, ENSG00000273269, SDHAF2, ZNHIT1, RASSF8, SPTBN1, NQO1, ENSG00000240216, NDUFA2, H3-3A, AC112236.2, ENSG00000228393, NDUFA5, BMP2K, SLC39A14,
SRI, ENSG00000229204, CKB, TAX1BP1, DUSP3, PLEKHM1, PRUNE1, PRLHR, KIAA0232, ENSG00000227227, PAK1IP1, ENSG00000226977, MED24, METTL8, ZFYVE9, LRRC75B, RGL3, PCF11, KIAA1191, PI4KAP1, UQCC2, MARCKS, AC093702.1, CDC42BPB, ZNF8,
AL136301.1, USP36, ADRA2A, HRAS, LCORL, AUTS2, GSTM2, TNPO3, SMYD5, ENSG00000225510, GALNT9, PSME3, ENSG00000223896, MIP, ST6GALNAC2P1, ENOX2, SLC25A14, LINC01606, RFC5, AC005332.4, SMG6, EOGT, RNU2-63P, ATF3, ENSG00000254240,
SLC35B2, ALDH6A1, TRIQK, CACUL1, MAML1, MIR6090, UBE2B, SUGT1, ZNF702P, RPS17P12, URGCP, TMEM260, PRSS2, ABCG2, EIF5B, CA8, MRPL1, DBR1, P2RX1, GTF2E1, HNRNPH2, RNU6-693P, ENSG00000279576, MUL1, DDA1,
ERN1, BDKRB2, ADGRF3, CYCS, RRP1, VPS35, NUDT16, ZCCHC9, ENSG00000283057, AC004870.2, CTNNBIP1, SMNDC1, LSM7, ZNF511-PRAP1, RHOF, AL136131.3, MFAP4, EPS8L2, EIF5A, RIBC1, ZBTB49, PSMB8-AS1, TMEM121, LIX1L-AS1, POLR3B,
RNY4P14, IFITM3, FAF1, EFCAB12, RBBP6, CASTOR3P, RFFL, MAP2K4, AL080276.2, PCDHB5, ZNF500, CCL20, ANXA11, ENSG00000267265, ENSG00000266445, AC130371.1, PTH2R, RNF44, KRTCAP2, ENSG00000223375, CD79A, LOC124905170, SLC39A9, AF213884.3, GSK3A,
RAP1B, FEN1, PPP2R1A, AC128709.3, PPP1R9A, FKBP10, PMFBP1, BLOC1S5-TXNDC5, TASOR, BCAT2, ENSG00000259984, CCDC191, PTGFR, RNU6-782P, ENSG00000136315, TCF7L1, VSIR, LOC105369167, SPATA41, TTC39A, SNAI3, ENSG00000224604, XPO7, ZNF33B, AC107375.1,
C2orf76, CBFA2T2, ZNF426-DT, RASIP1, ENSG00000233780, ENSG00000254552, FMNL3, ZFP37, CD244, ENSG00000237436, CIMAP1B, LIMK1, ENSG00000229947, ENSG00000224110, ITGAE, RNU6-921P, AC034223.1, ENSG00000228350, SDF2, ENSG00000263934, MRPL52, DAZAP2, CGN, H2BC11, SOS1,
AC093788.1, ENSG00000257114, TRAJ21, KCNV1, LINC02709, VSTM2B, LAMTOR4, HABP2, UBXN7-AS1, KPNA2, AC004233.1, POLR2G, RCAN1, MIR5707, CASKIN2, AC103591.3, LOC105372988, SCD, RPS19P1, PCLAF, EEF1D, OGT, BARHL1, ENSG00000272273, PROSER2-AS1,
HID1, ENSG00000255489, PTBP2, POLR2H, ENSG00000235088, ENSG00000235084, LOC105373974, RAB34, TRAF7, ENSG00000259799, ENSG00000260081, NACAD, GATAD1, BBOX1, EXD2, SFTPB, TIGIT, ENSG00000273812, SYNE2, ENSG00000228293, H2BC20P, FAS, LINC02125, N4BP2L1, FKBP4,
LEMD3, TNFRSF10B-AS1, SUSD1, ENSG00000230339, OSGIN2, MIR941-1, CCDC159, C17orf58, RNF168, Z99774.1, EPHA4, JTB, BFAR, STXBP5, ANKRD46, PPARA, C10orf143, SUV39H1, CRNKL1, ENSG00000196295, TXNDC5, ARPIN, BZW1-AS1, ENSG00000255968, RAD21L1,
C7orf25, SEMA4B, TMC3, SAT1, MAPRE3, IMP3, ENSG00000227710, Z69733.1, RARRES1, RTRAF, RDH10, H2AC25, ENSG00000245750, SEC22C, FAAP24, LOC124900256, SERPINE2, CST9L, THEM6, WDHD1, HCN3, COASY, UBE2D1, PPP2R5B, NUP210P1,
AQR, RBMXL1, CTR9, OR7E14P, RFX8, ENSG00000235510, ENSG00000280987, ATP6AP2, ALCAM, LOC124900824, WAPL-DT, NBN, PITPNA-AS1, TRIM16L, OXA1L, EPB41L3, LOC101928844, ZNF418, TRABD-AS1, LOC102724323, SNHG15, PRRT3-AS1, ARHGEF7-AS2, EMID1, TRIM33,
PTGIS, LINC03034, PANO1, GDI1, COL19A1, AC116025.2, GXYLT1, MIR1249, CFAP298, NIPSNAP2, VIPR2, TBCC, PRM3, ENSG00000279781, POLR1B, ENSG00000250644, ENSG00000159247, AC064834.1, UBXN1, MYO7B, TMEM71, AGMAT, ARMCX1, FIZ1, HSF2BP,
CREM, SBNO1-AS1, SLC11A2, RHBG, ZNF582, SPECC1L-ADORA2A, NLRC5, LOC124900476, ZNF830, IL6R, FPGS, ESYT3, HSPA1B, OXNAD1, ENSG00000261485, NPHS2, ENSG00000267767, TAF1A-AS1, BAZ2B, ZNF585B, KCNJ10, RBPMS, CSRNP1, HINT2, MOB3A,
CDC27, ENSG00000255517, CCDC91, BLZF1, DSEL-AS1, LINC02538, TXLNA, MT-TW, CARMIL2, HSD52, FZD8, HARS1, HAUS5-DT, BCL2, CYP51A1-AS1, SYPL1, AL592295.4, RAP1GDS1, ENSG00000204584, ETV7, FKBP5, ATP13A4, NCAPH, ZNF48, TDRD3,
C1orf105, AC011815.2, ARID5A, SHPRH, ERCC8, LOC107985213, IGDCC3, SHE, GPR68, MIR4757, RAB8A, PSMB8, ENSG00000249307, FBXO44, NRN1, ENSG00000234174, UBR4, RAB24, EEF1AKMT1, YBX1, WDR45, DPY30, ANKRD34C-AS1, CLIP4, AFF4-DT,
IDNK, RUBCN, CBLC, ANGPTL4, LRRC37A11P, PPP6R1, RAB11FIP5, PTP4A1, SLC2A1, CATSPERQ, ENSG00000272523, RPS4X, SLC7A7, MEG3, ENSG00000235280, ENSG00000279799, AVPI1, SPART-AS1, ENSG00000254601, MAN1A1, TSPAN13, ZFP28, AC008897.2, CD151, PNPLA3,
PLA2G4F, LOC105274304, MIR4780, ACTR1A, ENSG00000250645, INSM1, ENSG00000248846, ENSG00000257847, SLC19A1, DYNLL2-DT, AL121845.4, ENSG00000266013, LOC105373496, COLCA1, WDR31, ENSG00000228801, MCM6, PPDPFL, LOC107985535, SNORA74, CEP15, FALEC, ZMAT4, ZNF283, TMEM38A,
ROPN1L, ZG16B, P4HTM, FANCG, UTP18, CDC20, ENSG00000261427, SLC52A2, AC093249.2, MIR7155, ZSWIM7, MRPL19, THRA, ELOVL3, POLR3C, TP53I11, MRPL39, AL117335.1, ARPC3, TARS3, CDCA7, SLC6A15, ENSG00000218502, BCOR, ACAA2,
LAPTM4A, MRI1, MIR519D, SURF2, RPL26, MIR3934, SPOCK2, HSD11B2, THOC2, ITGA9, SPATA45, AL138885.2, AC009522.1, AC010333.1, AL157786.1, IPO7, SLC2A4, STIL, ENSG00000282278, ZNF250, MON2, AC112907.1, XKR9, ENSG00000232098, CTRB2,
ZNF12, LOC100421116, KIF6, RHBDL2, RAB17, NLRP5, BCL3, ENSG00000230866, TEFM, MOB3B, AC090630.1, LINC01608, CLK3, NPM3, AC108002.1, KCTD21-AS1, JTB-DT, SLC25A46, GPR155, ENSG00000256500, ENSG00000269388, SMAP1, PIGV, NR2C1, SHBG,
ELF3, PDLIM5, NOP2, PREB, SAFB2, FBXW9, EN2, CNPPD1, MIR301B, SEM1, SPARC, TMEM238, CCDC87, WIPF1, IGLV3-10, RCE1, IQCH-AS1, RPS2P37, MIR4716, ENSG00000273155, AL356310.1, ENSG00000216519, GRPR, FMR1-AS1, ENSG00000279320,
RANBP9, UBE2L6, DEGS1, INIP, CA5BP1, FBXL13, PSMF1, ENSG00000004866, MIR181B2, CPT1B, ATG12, ENSG00000233028, MOXD1, TSEN2, DMAP1, NDUFC2-KCTD14, PLEKHF2, CPLX2, LINC02611, ATP2A3, HIVEP1, KCNJ4, RALGAPA2, BUD31, CPSF1,
RPS2P32, FRMD5, ZNF207, ASPNAT, LENG8, RBFOX2, CTTN, ZNF573, ENSG00000214999, SPIN3, MAP2K2, ENSG00000241723, SASH3, GPR108, MIR4428, ENSG00000233275, CATSPERG, DNAJB1, MARCHF9, MIR548Z, AC009902.3, ERGIC1, CMAS, SNIP1, GNB4,
MYO18B, ISCA1, RB1, PSME1, DDOST, LINGO1-AS1, AC093334.1, MAGEB4, STK38L, AC005486.1, CCL28, GPT, NKILA, ENSG00000227036, RN7SL36P, CTDSP2, RETREG3, LINC00426, ENSG00000231468, ZSWIM4, TCEAL8, CFAP210, EPB41, ZNF575, ENSG00000212127,
MIR8089, LINC03057, AL392172.1, TMEM198B, BAHCC1, COPS2, ENSG00000234509, HLCS, MGAT1, PRUNE2, ZNF865, ENSG00000267383, WDTC1, DPH5-DT, SPO11, TTC8, COX8C, CEACAM1, ISM1, SNX30-DT, ASAP1, STK36, PLS3, ENSG00000226445, INO80B-WBP1,
MORC1, ISY1, MIER1, KIAA0825, ENSG00000228169, ENSG00000252139, EIF2B3, PTPMT1, SALL1, NPDC1, LINC01410, ATP6V1B1-AS1, TSLIG3C, RN7SL546P, ANKRD23, SLC16A1, MIR6080, DPP10-AS1, ZNF335, RAB11FIP4, ENSG00000272663, ENSG00000206144, AC005972.3, MRPL21, ENSG00000272980,
PPP1R10, CES4A, ENSG00000283321, AC008875.1, ENSG00000216775, ZNF181, RASSF1-AS1, TGFB3, ENSG00000253535, GALNT8, HAMP, CHUK, C6orf62, ACOT2, AL513320.1, TJP3, MTM1, ENSG00000283123, TEX30, IFT25, LINC01550, TMEM106C, PENK-AS1, PCSK6, AZGP1P1,
LOC105374308, SEPTIN7P2, KRTAP5-14P, LRRC37A6P, RBPMS-AS1, C6orf136, RNU6-643P, TMEM86A, ENSG00000236591, LINC01586, ALDH3A2, NUFIP2, CCT4, RNU6-20P, DUSP6, OSBPL8, SCRIB, RNF19A, ULK4, MKS1, ARL16, AP001453.1, BSN, FAUP4, LOC105371129,
HOXA5, PPP1R21, KIAA0319L, AHCYL2, MORN4, TRMT9B, ZBTB11-AS1, RAB4B, ZNF419, NAMPT-AS1, SH3BP1, ENSG00000281873, INO80B, AC104187.1, NCLN, MYT1L, MANBAL, LSMEM1, CHN2, ENSG00000258691, SLC31A2, ENSG00000253603, LOC100128833, CAMK2B, CABCOCO1,
BIRC6, PARP1, CHST3, MIR6774, PSAT1, SPINK9, SAMD10, EPHA3, ENSG00000214111, STUB1, RABGGTB, CDKN2B, AGBL2, HECW2, PRRG1, TSG101, ZFP28-DT, THAP4, ALG5, GPD1L, TNS1, COL16A1, ENSG00000242444, UBA5, APMAP,
ENSG00000257808, ATP6V1G1P2, ENSG00000277715, AC097358.2, SELENOK, STRIP2, ZNF699, TGFB1, LAMA1, GEMIN5, CCL17, PLTP, ATP1B1, TMEM107, GPR37L1, CSAG1, KLHDC1, MIR3663, PIGP, AIFM2, AMMECR1L, TOPAZ1, ENSG00000148362, AC009159.1, BBLN,
TRAJ12, AC110285.2, TNFRSF14, ENSG00000227702, DAPP1, ENSG00000223349, SNAPC1, KBTBD8, ENSG00000254348, BRD3OS, ENSG00000270385, ENSG00000122043, SCGB1D4, CNTNAP3B, CENPL, WNT9A, SLC71A3P, ABCA5, RIMKLA, BRD7, ENSG00000236751, ZNF366, RHOV, EFCAB6, PHF3,
GOSR2, LOXL2-AS1, GABRB3, MIOS, WWTR1-AS1, CDK1, IGLV2-23, ZNF98, ZNF596, TULP3, ENSG00000264148, DCAF15, ENSG00000174840, LPCAT2, CXCL6, RNF222, PITX2, NHSL1, RNA5SP471, GJD2, AL121578.3, RPS19BP1, MCPH1, POLL, ORC3,
LIMCH1, SLC5A6, ZNF134, FGD6, VSTM2A-OT1, IGLV3-16, AC114488.3, NR0B1, SUCLG1, TBC1D17, COMMD2, ARL4A, CAMK1D, ZC4H2, ELAC1, METTL25B, ENSG00000232600, NPAT, PRKCH, ENSG00000267532, CIAO2A, SYBU, FLJ36000, AC128687.2, ING4,
TREX2, ALK, CCDC142, JUN, SPOCD1, AL157414.2, ENSG00000243479, FARS2-AS1, ZNF416, NR4A2, ENSG00000229668, ENSG00000232298, CPEB2, ZSWIM9, TWSG1-DT, MRAS, APOM, ISLR2, GJC3, RNA5SP215, LRRC1, FAM20A, IFNG-AS1, FXR2, TOP3B,
NREP, RIC8B, CKAP4, XRRA1, RTL8C, GNB1, LINC02078, TRAPPC2L, CFB, RMP64, CPNE1, LILRA4, ACADSB, RNF24, MPST, RNF10, ESR2, AC005324.5, AC010997.3, CRTAP, LYNX1, ZNF142, ENSG00000262772, PPARGC1B, KRAS,
PPP2R3C, PLS1, LOC105369515, AL359636.1, ENSG00000260735, HIF1AN, MTMR2, HEBP2, NOCT, ENSG00000229167, MMP17, C19orf73, IMMP1L, RPS21, RHOQ, DPH6, DNAAF8, DENND3, ZMYM1, POLH, RNF216P1, CLPTM1, WASF1, NDUFV1-DT, GORAB,
PYGL, UBA52, GHET1, MEX3C, ENSG00000271991, RNU5E-6P, NUP153, ENSG00000237054, LINC02029, ENSG00000230641, CNOT9, ENSG00000262302, IPO5, ERO1B, ENSG00000266824, LOC105372705, AL121672.3, CIDECP1, TBC1D8-AS1, ENSG00000247317, LOC107985020, TRIL, LOC124900275, ACKR2, CDC42,
AC084871.1, ENSG00000251508, NDUFB8, ENSG00000263620, FAM156A, EAF1, ZEB2-AS1, RAB11FIP1, CDRT15P3, MIR27A, AC009127.1, TBC1D10B, KTI12, PES1, ENSG00000230035, SPINK2, GSG1L, GINS1, ANKIB1, EIF2A, DNAH17, ENSG00000116957, ERMARD, AC135782.3, AL359711.2,
COA6, UGT2B7, SBF2, LINC01667, ENSG00000274874, VOPP1, NT5DC1, MAP1B, TIPE1, COL6A1, CD47, TMEM41A, AC013731.1, MARCHF10, TRAK2, ECH1, LONRF2P1, ENSG00000283005, ZNF415, ENSG00000257725, DARS1-AS1, SNX7, NOS1AP, ENSG00000198948, MAGOHB,
ENSG00000235361, KLC3, MIIP, UNKL, EIF3M, FZD4-DT, ENSG00000280167, INAFM1, PDPR, SRCAP-AS1, ENSG00000281010, GDA, VSTM2B-DT, AC004908.2, CREB3L4, GDNF, SAMD11, ZNF26, MGAT3, CTXND2, OR56A5, MTERF2, BBS9, SLC27A2, AC084398.2,
CYP20A1, SLC35B3, MATK, ENSG00000264545, REEP5, BRCA2, RAMP1, AP006623.1, AP001062.2, WASF3, UCP2, VCAN-AS1, CDKL2, AL356311.1, ZNF619, LAMC2, ENSG00000245768, ENSG00000260641, TUBA4A, PPP1R42, ACOT6, TNFRSF10A, MDFI, ZNF691-DT, RITA1,
MOBP, AC016590.1, FAM3C, RNF149, CXCL17, CCR6, KPNA7, RRP15, NOD2, CDK12, LIPH, DDIT3, GON7, ALDOA, GHR, PDCD4, GOLGA8M, ENSG00000233396, GTF2F2, SLC35D1, PTPN22, EML6, APOC2, ITK, SPINK5,
RRN3, TOR1A, FAM218A, ENSG00000254105, HCG18, PLOD3, ENSG00000272525, GOLGA8B, EEF2KMT, SERGEF, NSMCE4A, ENSG00000270673, LOC100129434, PSMD4, GPR17, NMNAT3, COG8, SLC23A1, LAP3, HHLA2, PRP4K, RN7SKP160, PRKDC, SOX8, CETN3,
SS18L1, ENSG00000261437, ENSG00000283352, ENSG00000226036, RNASEL, MIR4527HG, AC103740.2, ZNF776, PROS1, BECN1, LOC105371083, PHC2, LRPAP1, PTPN23, LOC389602, AKAP17A, NPC2, HOXA9, SP1, EBI3, RN7SL299P, RAD51AP1, DPY19L2P2, IDE, ENSG00000231102,
TPM3, HDIP1, AL359915.1, MRPS14, CBX2, TMEM64, ASRGL1, IGF2BP2, SLC19A2, ENSG00000223725, DANCR, PTPN4, AC016773.1, ZFYVE16, UBE2E3, TRPC6P3, TTC21A, HIF1A, ENSG00000228933, HNF4A-AS1, CKLF-CMTM1, PRAF2, ENSG00000245552, AL009181.1, NDUFB9,
GPATCH11, TRAP1, LIMS1, AC015802.5, ENSG00000259354, DEFB124, FAM66C, PRCC, KATNB1, NIPAL3, AIPL1, ZNF446, NBAS, TTC31, ENSG00000204860, RPS6KB1, FREM2, RPL39L, SLC22A15, ZNF678, SCGB2A1, SPATC1, SLC25A23, AC018653.3, ENSG00000268750,
AP5Z1, SEC31B, CORO1C, TRBV6-6, UNC5D, AC091271.1, ENSG00000246560, SNCB, ENSG00000260007, AREL1, RAG1, LRRC25, CFAP57, TCN2, ENSG00000258971, AC243547.2, WNT1, FMO2, AC119396.1, PRANCR, ENSG00000261029, CRACR2B, SCGN, CIDEC, DDX50,
IRAG2, BDNF-AS, NRAS, FTH1, DIAPH2, RNU6-745P, LINC00632, ZNF726, B3GLCT, CRELD1, ENSG00000258924, STRIP1, LSM10, NDUFAF2, ENSG00000238166, CNNM2, BIRC2, FDFT1, ENSG00000274259, LOC124900217, ENSG00000223803, MOSPD3, FAM86FP, FGF14-IT1, CCDC77,
PELI2, ZNF557, MIR4665, VPS4B, RNY4P25, ENSG00000271196, LEMD2, CYBA, AP000911.1, NDRG1, MIR6803, ENSG00000248537, NCK1, ENSG00000249332, ENSG00000280571, DTWD2, MARCHF3, CFL1, ZDHHC23, NKAIN3, ENSG00000271888, ASPH, RC3H2, NICN1, SPATC1L,
RTL8A, PET100, ENSG00000272694, SHF, ENSG00000234282, ARHGAP19, KLF11, SLC31A1, RABGAP1, CPLANE2, ENSG00000250622, ZNF816, AP000640.1, ADAM12, EFL1, AC087388.1, TSGA10, VPS16, LOC100130357, SDC1, DISP2, PLEKHG1, CEP192, METTL23, FGFRL1,
ENSG00000268643, CEP126, ZNF91, SLPI, ENSG00000278887, CFAP300, HNF1A-AS1, FSIP2, RPL21P2, MEST, PHKA1, ENSG00000256950, CREBBP, IVD, HS6ST3, EOMES, MZT2A, USP14, RBM5, ENSG00000230910, LTB, ENSG00000278106, CCL16, ENSG00000282933, ENSG00000267751,
IRF7, AP001893.3, UPF1, CDV3, CDCA5, MYO1E, ENSG00000269118, FMC1-LUC7L2, SNX4, LCN9, LOC124904242, RNY1P9, RIPOR2, LSP1, ID2-AS1, TMEM68, ZDHHC3, ANKRD31, ZCRB1, INPP5F, TMEM147-AS1, TXNIP, AP003900.1, LOC105377261, TMUB1,
SNAPC3, EBF3, LOC101927661, LOC375196, TXNL1, TSEN15, ACSM3, DIS3L-AS1, POMT1, POLD3, YWHAG, NBPF25P, SRPK2, PSTPIP2, ENSG00000230840, ENSG00000236555, AP002433.1, COL9A1, PTPN9, ZFR, VAV2, CHMP2B, ARPC5, TMSB15B, UVSSA,
XKR4-AS1, RNU4-38P, F7, SLC2A4RG, FBXW7, PIK3AP1, ENSG00000279693, AC096920.1, ABCA1, MSLNL, SPR, MIR3147HG, CUL5, ENSG00000237438, LOC105375610, TPGS2, MACROD1, PRKAR2B, LINC02202, ATP6V1G2, ENSG00000235571, COX7CP3, AL158207.2, ENSG00000276991, SERPINF1,
PPP3CB, RAB27A, RIMS2, CENPS-CORT, MIB1, SYNE3-AS1, XPR1, LATS1, FAH, ARPC1B, LOC105370103, KANSL2, VRK2, C1orf21, MIR6077, PRKCQ, MAEA, MFGE8, ELAVL3, PSENEN, SMARCC2, STX18-AS1, FGF12, ANXA9, FAP,
PATL1-DT, AC092068.1, ENSG00000278861, EPHA2, MAP2K6, USF1, PUM2, SUPT20H, MAFTRR, ITPKB, ORMDL2, AKAP1, CCT2, DNPEP-AS1, TRIM4, AMER1, SPMIP8, AL031848.2, ENSG00000279546, MON1A, ENSG00000281613, SNORA48, AC002470.1, POM121, SCHIP1,
MIR3181, ENSG00000251461, TATDN1, DENND3-AS1, CERCAM, MPZL2, SCG2, AP3B2, YY1AP1, CRACDL, WRN, NCBP2, AC009403.2, SLC39A1, NAE1, SFXN1, AGT, CRYAB, RBBP8NL, AC003988.1, PPP1R1B, RAB26, SLC35A3, AC084018.1, WHRN,
ZSCAN26, ENSG00000283151, ENSG00000203804, MAK16, DEF6, SASS6, ENSG00000213409, ENSG00000260537, ENSG00000225742, KPNA4, SQLE, ENSG00000250400, SEC61A1, ENSG00000263307, SLC5A11, SLC38A6, LINC00327, HNRNPR, PAGE1, HEXIM2, DPYSL3, INTS11, KLHL34, NOC3L, CRIPT,
GPD2, AC109322.1, SGSM2, IL20, TTPAL, MFF-DT, CYP24A1, RDH11, SYCE2, ENSG00000277599, CCDC28B, OR10T2, MT-TG, ENPP7, CLCN4, ZBTB40, LOC100505774, PRRC1, AL160313.1, TRMT11, RNF4, AC119424.1, AP000786.1, ZCCHC2, KNCN,
RTL10, HSD17B6, PRKCZ, INKA1, HAND2, ZNHIT2, PCAT7, TMLHE, MTUS2, ENSG00000279126, LANCL3, AL590302.1, KATNA1, TACC1, VPS13A, ENSG00000278200, RNF113A, RPL31P29, RNA5SP452, SLC9C2, RNU7-111P, CD101, ENSG00000282996, FNDC11, ENSG00000259632,
KCTD15, AL513327.3, ZNF622, ANXA6, RIMS1, SH2D5, STRADA, LOC124902280, TNFRSF1B, KLF16, EPG5, C10orf88, H1-2, CTNS, NUP98, VIM-AS1, TMEM108, UROS, ZNF282, ENSG00000219273, AC097372.1, LRSAM1, ENSG00000240875, GCDH, ENPP1,
SNN, RB1-DT, LINC01053, IGLV3-25, ENSG00000236200, ENSG00000280426, GATA6, ENSG00000196741, CNP, ENSG00000256248, RBM23, AMY2B, THSD7A, ENSG00000280440, SNRNP25, ENSG00000279329, ENSG00000176043, SEPTIN8, PROSER1, C4orf46, MIR4733, AL357314.1, TMEM160, ST6GALNAC2, BMS1P1,
OR4K2, AC022154.1, H2AC12, AC121764.1, PRIM1, CTCFL, HNRNPLL, PGBD4, DHPS, MTX1, HUS1, SMIM35, ZCWPW1, PEX11A, PRMT3, MIER3, BNIP3P11, CYP3A7, ENSG00000228616, HOXB6, DNAH10, YARS1, AC004053.1, URB2, FAT1,
IGFBP4, CERS2, UBE2H, TRGV7, HSF1, ADAM17, LINC01210, ENSG00000124224, GOPC, AL137856.1, ENSG00000159216, C9orf43, TRIM15, PDE7B-AS1, DAB1, MYORG, HIKESHI, ENSG00000237398, ALDH1A3, TMPRSS13, ZNF749, AL133551.1, ENO1, ENSG00000258677, ENKD1,
KLB, AL049794.2, DAP3, RNY4P10, MSR1, ENSG00000262660, KCTD13, DNAJB12, FAM169A, RNU6-433P, AC087257.1, RPL23, AC004448.1, MYL6, ESPL1, SLC33A1, PAX9, ENSG00000185168, BIVM, RBM33, RHEX, AC083880.1, KIF7, NR4A1, CBX7,
UBA6-DT, HMGB1, SGPP1, RAB19, SLC47A1, SNAP47, ZFP30, PACSIN3, DTNBP1, USP9X, ENSG00000279539, ENSG00000203321, ENSG00000182621, AC053503.5, TSNARE1, KCTD17, ENSG00000258633, KRT10, LINC01572, PNPLA8, TIGD7, RNPC3, PITHD1, HPSE, TBC1D2,
CAPNS1, FO704657.1, HAS3, CIT, ATP10D, MIR8078, CYP46A1, SPTY2D1, DYRK3-AS1, NHLRC2, NOMO3, LINC03048, ENSG00000273062, MAK, BAIAP3, NRIP1, LINC01482, LIN54, SLC71A1, CASP1, PLD1, PTGES3L, ENSG00000236333, RAC3, SNX20,
ENSG00000280671, PCYOX1L, CAND2, LYPD6B, STX4, ENSG00000139323, HBP1, AC005625.1, ENSG00000251298, ENSG00000239443, AL137802.2, PKIB, MBL2, ENSG00000265316, RNF141, SYTL3, TLE6, TARBP2, ZC3H4, AL449423.1, AC002375.1, MELTF-AS1, GFM2, BORCS8, ZNF200,
EFHD1, ARL8B, CKLF, S100P, MIOX, ARMCX5, PHF8, PDZD9, ENSG00000244239, ENSG00000230538, PCDH15, AFG1L, AC051619.6, BCDIN3D-AS1, NOL8, ZFP3, SLC17A9, SLF2, AC097532.2, MIR766, RRP9, FKBP14, DHCR7-DT, TLL1, ANKRD9,
TMEM63B, GPANK1, DCLRE1C, RAD51-AS1, CHDH, MRPS34, ARAP2-AS1, C5orf52, SLC26A6, RASL11A, MAMLD1, THNSL1, SMIM14, CASP2, SNORA80D, GPRIN1, CCDC180, CACNA1D, IL15, WHAMM, HAX1, GMDS, CENPV, PMP2, ENSG00000231711,
C1QTNF6, METAP2, HLTF-AS1, LINS1, TRAJ20, ICMT, ZNF845, DPY19L2, MINDY1, ZNRF1, KCNJ2, PAM, SPIN2B, LBHD1, TMEM198, STAT5B, KCND2, BRI3, NOL4L, NDUFB4, HCG20, MIR4674, DMTN, ARHGEF2, ADPRHL1,
CD163L1, MNS1, TDRP, HNRNPH1, FBXO42, ZNF561-AS1, RN7SL2, ASH2L, TMEM184A, OGFRL1, ATP13A1, SOCS1, ZNF189, PPP1R16A, ENSG00000266149, ELFN1-AS1, LIN28B-AS1, TRPV6, GNL3, RAB35-AS1, STAU1, PNP, CCS, ANKHD1-EIF4EBP3, GATC,
ENSG00000214796, ENSG00000237753, ZNF568, MAPK4, CTSV, AC079949.2, NAP1L1, NFKB2, KLHL38, MIR4281, CFAP69P1, TEKTL1, AL359397.1, MAEL, RND1, LTV1, TTYH1, MIR7973-1, RILP, TRAJ16, FGFR1, CDK6-AS1, GSTA4, HDAC1, NDUFB3,
NID2, MED12L, CAMKK1, ARHGAP23, PLEKHO2, SLC38A9, MOB3C, SLEAR, MIR1250, WDR86, BUB3, AC018761.3, STAT4, ENSG00000234624, KLC4, CRIPTO, NPHS1, ENSG00000280367, ENSG00000229068, SLC27A5, ENSG00000218018, ENSG00000228340, ARPP19, IGHVII-53-1, ENSG00000274985,
ENSG00000230061, ENSG00000274798, SLC2A13, RPA1, TAF9, VPS9D1, HDHD3, LSR, ENSG00000260678, ARNT, AP2B1, SHKBP1, FGGY, SERINC2, MYH9-DT, FBXL12, TOE1, ASB13, ENSG00000257379, RAB9A, ENSG00000252192, CUL7, LOC105370532, MAP1LC3B, TRPM4,
H3C7, RTKN2, MIR3679, LINC01117, TFF3, ATP8A1, ST3GAL4, IGHV3-48, SETX, LOC124904769, SSTR5, KPTN, ABLIM2, GPX2, AP3S2, TEX261, ZNF682, AAMDC, AL592301.1, ANKRD18B, LINC02731, SF3B2, AF111169.2, RPS11, ATP6V1E1,
NRG1, CBX6, ENSG00000279407, AC027449.1, CIART, COA8, TNIP2, ATP5F1B, PPIL6, STAMBP, ENSG00000279340, MON1B, CILP, ST18, ENSG00000256646, AL358613.2, HCFC1R1, PGLYRP4, ENSG00000258752, SEPSECS, CHCHD6, VLDLR-AS1, LINC00574, ABCG4, ENSG00000236677,
CYBC1, ARHGAP15, ADGRG6, PPP1R14B-AS1, LINC02139, PIANP, VAMP8, RDH14, AC016257.1, ENSG00000242162, AHCYL1, MIS12, TAGAP, MT-TD, LIFR-AS1, PEX5, UGT2B11-AS1, PGP, CDC42BPA, LINC01805, MCTS1, GPX4, PNLDC1, LOC124900380, ICA1,
ARL3, PPIEL, NUPR1, ENSG00000228259, ZBTB7A, VN1R64P, ZNF160, ADAM15, AL139383.1, ENSG00000231840, CIMAP1C, ENSG00000259349, ENSG00000228432, ATP5ME, ENSG00000272442, BARX2, CCNH, NONO, RPS2, BCORL1, INO80E, ENSG00000214646, ZFYVE19, BHLHE41, ADAMTS7P4,
MSX1, OAF, CSAG4, ENSG00000279430, TAL1, CPB2-AS1, PRXL2A, DTL, BICD1, ENSG00000257800, ENSG00000279504, ENSG00000266865, IFNL4, LINC02955, PTENP1, SOCS5, ENSG00000176700, LOC100288637, ATG16L1, TIA1, ENSG00000203546, ZBED3-AS1, LINC02777, NRG4, ENSG00000263212,
FNDC1, MRPL55, ETHE1, AC087664.1, DAPK3, PAFAH1B2, SKIC8, FAM47A, CHTF8, SHISAL2B, ENSG00000254271, TRBJ2-7, CPA5, RNY1P10, LOC105372430, AL121944.1, ATR, TIPIN, UHRF2, ENSG00000271576, BABAM2, UGT8, FOXD2-AS1, ENSG00000264029, PROSER2,
PHACTR2, LINC01215, ENSG00000259788, ZNF85, GABPB2, TMEM212, SCUBE3, AP006287.2, WEE2-AS1, LINC03014, B4GALNT3, ZNF567, SSBL5P, UNC5A, ASIC4, ENSG00000248884, AL008635.1, ENSG00000248461, NOL9, RBM39, IGHMBP2, QPCTL, SEPTIN7-DT, ACAP2, CALB2,
ENSG00000268564, RNU7-103P, KIAA0930, KCNK9, TRIP6, ZNF8-ERVK3-1, AL023803.3, CD59, DONSON, EML2-AS1, ATOX1, AC119427.1, ATP2B1, NDUFA12, COX17, ENSG00000255182, RNU6-1083P, MT-TL2, MYPOP, ENSG00000269181, ZNF274, ATG4B, ABCC10, NLRP1, ENSG00000233509,
ARHGEF7, RUSC1-AS1, SLC35A5, GUCY1B1, RNU6-544P, MRPS27, SETD2, MTND2P28, HM13-IT1, ARHGDIB, PRECSIT, INGX, RPL29, NUTF2, TMEM190, FH, CFAP298-TCP10L, TGILR, LYRM4, AC073263.2, AC007223.1, TFPI2, CCT3, PPFIBP1, ENSG00000250159,
GALT, SPATA32, COG6, ODF2L, CAMTA2, MUC20, EFNA5, FOXO4, CEP43, PIR, ENSG00000249494, ENSG00000260093, ENSG00000255234, AC063923.2, GDF15, RBMX, RRBP1, CEP295, ENSG00000274356, ARHGEF18, ZNF652, CEP131, HDDC2, SPSB4, PSMA8,
ENSG00000225632, DCTD, LINC01909, TUBGCP5, NCOA4, AL583722.1, UCKL1-AS1, LRRC8A, LIAT1, MIR1207, AQP11, SKAP1, LINC00652, ENSG00000274293, BRAP, GDPD5, MYRF, MAP3K9, DGKA, GLRX, AC092265.1, RHOBTB2-AS1, NR1I3, ZNF337-AS1, CCDC3,
ARHGAP40, AC008991.1, RWDD3, CCNJL, COL11A1, ZUP1, SLC2A1-DT, IARS2P1, ZNF714, ENSG00000279663, POFUT1, SPCS3, LEKR1, ARL14EP, DCTN3, OSMR, PXK, SMIM14-DT, ENSG00000247199, ARID3A, PDE5A, TACR2, MRPL51, CAPN8, EHD2,
PHB2, ANKRD65, RRP36, KIAA1217, UQCC3, MIR2276, LOC124904048, SPATA24, COLGALT1, ZNF143, IRF1, ENSG00000232375, PPP1R15A, KRT73-AS1, ZCCHC10, ARHGEF15, MSI2, HIP1R, ENSG00000250939, EPAS1, C11orf24, UBA7, RPS15AP29, ENSG00000260658, ELK3,
GLIS2-AS1, SACK1D, GAR1, DOCK7, RETREG2, AC011498.2, SHCBP1, FBL, ENSG00000188185, GFM1, SIM2, LRP4, ZC3HC1, HAGHL, SORD2P, RNF122, LOC124904522, LINC00242, DNAJC13, PFDN1, APEH, CAPS2, HOXA6, CDKL4, ARHGAP11A

Factor: RBPJ (recombination signal binding protein for immunoglobulin kappa J region)
